Streptomyces ambofaciens: curated Gene Ontology annotations
Source: UniProt-GOA
Evidence codes: ISS sequence or structural similarity

L-valine dehydrogenase (NAD+) activity (molecular function, GO:0043837)
- vdh (Valine dehydrogenase): enables, ISS
